# mitochondrion organization

Organism: Caenorhabditis elegans
Source: Gene Ontology annotations
Aspect: biological process
Evidence codes: IBA biological aspect of ancestor; IEA electronic annotation; IGI genetic interaction; IMP mutant phenotype; NAS non-traceable author statement

A process that is carried out at the cellular level which results in the assembly, arrangement of constituent parts, or disassembly of a mitochondrion; includes mitochondrial morphogenesis and distribution, and replication of the mitochondrial genome as well as synthesis of new mitochondrial components.

Genes annotated directly (29):
- pat-4 (Integrin-linked protein kinase homolog pat-4): involved in, IMP PMID:22253611
- clp-1 (Calpain clp-1): involved in, IMP PMID:22253611
- ddp-1 (Mitochondrial import inner membrane translocase subunit Tim8): involved in, IMP PMID:15485840
- polg-1 (DNA-directed DNA polymerase): involved in, IMP PMID:19181702
- har-1 (Hemiasterlin resistant protein 1): involved in, IGI with UniProtKB:Q7TNL9 PMID:28585542; IEA; IBA
- hsp-60 (Chaperonin homolog Hsp-60, mitochondrial;Heat shock protein 60): involved in, IMP PMID:16816413
- immt-1 (MICOS complex subunit MIC60-1): involved in, IMP PMID:20578245
- pat-3 (Integrin beta pat-3): involved in, IMP PMID:22253611
- atad-3 (ATPase family AAA domain-containing protein 3): involved in, IMP PMID:19888333; IBA
- tomm-7 (Mitochondrial import receptor subunit TOM7 homolog): involved in, IMP PMID:15485840
- unc-52 (Basement membrane proteoglycan;Basement membrane-specific heparan sulfate proteoglycan core protein;Ig-like domain-containing protein): involved in, IMP PMID:22253611
- ant-1.1 (ADP/ATP translocase): involved in, IMP PMID:18498090
- vdac-1 (putative voltage-dependent anion-selective channel): involved in, IMP PMID:25190516
- pat-2 (Integrin alpha pat-2): involved in, IMP PMID:22253611
- phb-1 (Mitochondrial prohibitin complex protein 1): involved in, IMP PMID:12794069; NAS PMID:26092086; IBA
- unc-112 (Protein unc-112): involved in, IMP PMID:22253611
- phb-2 (Mitochondrial prohibitin complex protein 2): involved in, IMP PMID:12794069; NAS PMID:26092086; IBA
- gbf-1 (Golgi-specific brefeldin A-resistance guanine nucleotide exchange factor 1 homolog): involved in, IMP PMID:25190516
- pat-6 (Paralyzed arrest at two-fold protein 6): involved in, IMP PMID:22253611
- pink-1 (Serine/threonine-protein kinase pink-1, mitochondrial): involved in, IMP PMID:19251702
- mtx-1 (Metaxin-1 homolog): involved in, IEA
- ppt-1 (Palmitoyl-protein thioesterase 1): involved in, IMP PMID:15672447
- eat-3 (Dynamin-like GTPase OPA1, mitochondrial): involved in, IMP PMID:18454199
- immt-2 (MICOS complex subunit MIC60-2): involved in, IMP PMID:20578245
- miro-1 (Mitochondrial Rho GTPase 1): involved in, IMP PMID:25190516; IEA; IBA
- fzo-1 (Transmembrane GTPase fzo-1): involved in, IEA
- arf-1 (ADP-ribosylation factor 1-like 2): involved in, IMP PMID:25190516
- clu-1 (Clustered mitochondria protein homolog): involved in, IEA
- unc-97 (LIM domain-containing protein unc-97): involved in, IMP PMID:22253611

Genes annotated directly: involved in, IBA (8):
D2023.6, dnj-10, dnj-18, letm-1, lonp-1, stl-1, vps-13A, vps-13D

Complexes and other annotated entities (1):
- Prohibitin complex: involved in, NAS PMID:26092086

Further genes annotated to more specific terms (67):
acl-3 B0035.15 bcs-1 C29E4.12 C34E10.12 C35D10.5 C47G2.3 ced-9 chch-3 coa-1 coa-3 coa-5 cox-16 cox-17 cox-18 cox-19 crls-1 dct-1 ddl-3 dnj-9 drp-1 egl-1 F11C1.7 F25H9.7 F32D8.5
F44E7.9 F49E10.4 fis-1 fis-2 gop-3 K11H12.8 lpd-5 M05D6.5 mff-1 mff-2 miga-1 moma-1 mtp-18 mtx-2 nuaf-1 nuaf-3 nuaf-5 nuaf-7 nuo-1 oxa-1 pgs-1 R04F11.5 romo-1 sco-1 sft-1
slc-25A46 T20D3.14 T20D3.6 tin-10 tin-13 tin-9.1 tomm-70 W02D3.12 W04C9.2 W09G3.7 Y116A8C.27 Y116A8C.30 Y38F2AR.3 Y53F4B.14 Y57A10A.29 Y62E10A.20 Y94A7B.11

Identifier: GO:0007005
Synonyms: mitochondria organization; mitochondrial biogenesis; mitochondrial organization; mitochondrion biogenesis; mitochondrion organisation
Parent terms: is a organelle organization
Child terms with annotated genes: mitochondrial fission (8); mitochondrial membrane organization (25); mitochondrial fusion (4); apoptotic mitochondrial changes (6); mitochondrial respiratory chain complex assembly (33); mitochondrial protein catabolic process (1); mitochondrial respirasome assembly (3)
